Transcription factor: ZNF614 (zinc finger protein 614)
Species: Homo sapiens
Database: ChEA3 tissue library, ovary
Content: genes co-expressed with the factor in samples of this tissue

Co-expressed genes (300):
MTCYBP5, TSNAX, AC092646.1, RP1-34L19.1, HMGB1P35, RP3-389A20.2, RPL12P5, RP11-96J15.1, TPRX1P1, OR4Q2, RP11-359I18.1, ACTN4P2, RP1-48J14.1, HOXC12, VN1R20P, CH507-210P18.3, RP11-822E23.4, PROP1, FYRD1, RP11-597A11.3, KRT18P67, NDUFA9P1, GU182352.1, PPP1R11P2, TAS2R60,
RBMS1P1, TSEN2P1, EXOSC3P2, AC026248.1, TRAV21, LEUTX, LPAR6, SOX5P1, SGCG, COX6A2, RP4-604A21.1, SIRT4, RP11-613E4.5, RP11-462H3.2, GHSR, MTND5P16, RP11-33I11.3, TP53TG3E, CCDC187, RP11-101E5.7, RP11-566K11.2, RP5-892F13.2, RP11-144O23.22, RPL13AP6, ZNF354A,
VDAC1P12, TAS2R4, RP11-534L6.3, ENTPD4, AC069513.1, TP53TG3C, PIGV, AC103564.6, MTM1, RP11-157G21.2, ATG4C, TNPO1, BRD7P1, SIGLEC22P, EIF4EP5, OSTF1P1, CRIPTOP7, EEF1A1P32, ZNF615, OR5A2, RP11-568J23.1, USP17L17, MTRF1LP2, RP11-75L1.2, OR51B4,
EXOC6, WDR82P1, BNIP5, SMARCE1P5, RP11-488L18.3, CTD-2132N18.3, OR4F13P, GS1-115G20.2, ATP5MC1P7, DYNLL1P3, FGL2, DCAF8, OR8B7P, DBN1, CYP4F35P, MARCHF1, AC073850.6, RP11-493E3.1, SLC9A4, FAM81A, RP11-120K18.3, BCL2L2, GAB1, ZFP14, HS1BP3,
AC008850.3, REL, RP11-312J18.3, AL590235.1, FATE1, SMAD9, CDK15, USP37, RP11-807E13.3, AC087499.7, L34079.2, SUMO1P4, SPEM1, GLRX3P2, FFAR4, RP1-228P16.7, OR1H1P, RABEPK, YY2, PSMG4, LLNLF-176F2.1, NLRP5, RP11-586D19.1, AP000687.1, OSBPL9,
RP2, SCAND2P, LYVE1, RP11-613M10.9, RP11-1166P10.1, ZNF224, NDUFA5P11, IGLV4-60, RSBN1, TCP11L2, SAMD3, TPM3P8, RPS3AP5, GJA4, CCDC140, CALML5, ATF2, GUSBP12, SMARCAL1, ZNF701, RGS8, DECR2, ZNF528, ANKRD17, PLEKHG3,
UTP14A, CLEC3B, TPRXL, SCIMP, GINS4, DNAH17, KRT8P37, SRP54-AS1, VIPR1, HSD3B7, LYPLA2P1, EFCAB13, GBGT1, ACOT13, PNPLA8, USP17L21, C3AR1, CCL13, EIF4A1P1, TAF9BP1, FRRS1L, TRA2A, KRT8P48, ZNF174, MUC5AC,
IGHV3-19, MTND2P29, CLVS2, HADHB, AKR1B15, SLFNL1, CLNK, TRBV7-2, ZNF254, SLFN12, TNFRSF11A, ZNF524, ZNF708, SNX31, PTMAP8, CCDC197, RNF215, WFDC8, ZBTB37, FIP1L1, CCNJL, CAPZA2, ZNF649, PNMA5, IL17RA,
METTL2A, ZNF559, DNAH2, PCNP, GDI2P2, VGLL3, CAPRIN1, MAGT1, LDLRAD2, CEACAMP10, DENND10, FAR2P2, ZNF816, RC3H1, CLEC10A, NOL3, FPR2, ST20, DONSON, CLINT1, NPM1P41, ZNF442, FBXO25, SRSF10, HLA-W,
SLC9A6, ZNF610, RIF1, ZNF845, RP5-836E8.1, RP11-286H14.4, ANGPT2, WWP1, SLC9A5, RP11-467L19.11, MPO, BNIP3P16, GART, ZNF322, DPY19L4, ALOX15B, PLIN2, CABP1, ZNF468, LRRC49, TP53TG3D, ZDHHC20, CHCHD7, NXPH3, SPRYD7,
ZNF880, UFM1, RP11-325P15.1, REXO1L12P, RP11-277P12.6, BTBD7, PSMD13, ZNF140, KPNA4, RPS2P1, ZNF623, ZNF525, RP11-498E11.2, KLF2P4, NSD3, PRPF39, COL27A1, H1-2, SUCO, RPS6KC1, ZNF543, TCL1A, LIN7C, SPAST, BCAP29,
ALG10B, DCTN4, SLC11A2, LDHBP1, FAM204A, SLC68A1, TASL, SCAF11, AP4M1, ZNF626, DCK, RPL23AP66, CCDC174, USP15, TRUB1, SC5D, IL3RA, ACTL11P, ZNF681, XPO1, NDUFS1, PMM1, FNIP1, MYNN, SKP2
